Organism: Homo sapiens
Source: DIANA-TarBase v9

Targets supported by Chimeric fragments (1):
SH3GLB1

Targets supported by PAR-CLIP (12):
- FZD5 (frizzled class receptor 5)
- EIF3M (eukaryotic translation initiation factor 3 subunit M)
- NUCLEOLIN (nucleolin multifunctional protein)
- MRPL52 (mitochondrial ribosomal protein L52)
- COX5B (cytochrome c oxidase subunit 5B)
- MARCHF6 (membrane associated ring-CH-type finger 6)
- THBS4 (thrombospondin 4)
- LARP1 (La ribonucleoprotein 1, translational regulator)
- CBX6 (chromobox 6)
- TM7SF3 (transmembrane 7 superfamily member 3)
- H1-2 (H1.2 linker histone, cluster member)
- SHCBP1 (SHC binding and spindle associated 1)

microRNA: hsa-miR-3622a-5p
